adult abdominal segment 6
Drosophila melanogaster, FlyBase phenotype annotations (phenotypic class, or the anatomical structure affected)

Any abdominal segment 6 of the adult.

Identifier: FBbt:00003030
Parent terms: is a abdominal segment 6; is a adult anterior abdominal segment
Child terms with annotated genes: abdominal tergite 6 (26); abdominal sternite 6 (15)

Genes whose perturbation gives this phenotype (19):
- Polr2B (RNA polymerase II subunit B): Polr2B<Z43> (male) PMID:18076572
- Scm (Sex comb on midleg): Scm<D1> PMID:11274417
- brm (brahma): brm<2> PMID:23136390
- Hsc70-4 (Heat shock protein 70 cognate 4): Hsc70-4<54.1> PMID:11274417
- dsx (doublesex): dsx<F.Hsp83> (male) PMID:10430590; dsx<1> (male) PMID:10430590
- Dsp1 (Dorsal switch protein 1): Dsp1<1> PMID:11139505
- Trl (Trithorax-like): Trl<R85> PMID:23136390
- trx (trithorax): trx<B11> PMID:11274417; trx<B11> (male) PMID:18076572
- Pc (Polycomb): Pc<3> PMID:6813190
- Abd-B (Abdominal B): Abd-B<iab-5,6.J82> PMID:16818450; Abd-B<Fab-6,7.1> PMID:16818450; Abd-B<iab7-R7> PMID:1973385; 28 more
- polybromo (polybromo): polybromo<Δ86> PMID:23136390
- Ser (Serrate): Ser<RX82> PMID:16125166
- E(z) (Enhancer of zeste): E(z)<Trm> (ectopic) PMID:11729158; E(z)<Trm> PMID:11729158
- Gug (Grunge): Gug<1757> (somatic clone) PMID:15454535
- mir-8 (mir-8 stem loop): mir-8<jk22> PMID:22174085
- gpp (grappa): gpp<IN1> (male) PMID:15371351; gpp<72A> (male) PMID:15371351; gpp<1A> (male) PMID:15371351; 1 more
- abd-A (abdominal A): abd-A<iab3-277> PMID:3935319; abd-A<iab3-Uab4> PMID:3935319
- Pcl (Polycomblike): Pcl<1> (somatic clone) PMID:6813190
- exd (extradenticle): exd<EM5> PMID:8582279; exd<1> (somatic clone) PMID:8582279; exd<EM5> (somatic clone) PMID:8582279

Further genes annotated to more specific terms (31):
arm, Asx, bab1, bab2, cpl, CTCF, dally, Efa6, egh, Fili, frm, Glut1, Hel89B, her, JIL-1, kay, kkv, klar, lgh, loco, ph-d, pil3, pilX, pns, Prosbeta6,
RYBP, ScsbetaG, sub, Sxl, tfc, vir
